GO term: sarcosine oxidase activity
Species: Canis lupus familiaris
Database: Gene Ontology annotations
Description: Catalysis of the reaction: H2O + O2 + sarcosine = formaldehyde + glycine + H2O2.
Identifier: GO:0008115
Parent terms: is a oxidoreductase activity, acting on the CH-NH group of donors, oxygen as acceptor
Aspect: molecular function
Evidence codes: IBA biological aspect of ancestor; IEA electronic annotation

Genes annotated directly (1):
- PIPOX (pipecolic acid and sarcosine oxidase): enables, IEA; IBA
